Gene set: H3ac myocyte mm9
Species: Mus musculus
Database: Enrichr library ENCODE Histone Modifications 2015
Set type: genes marked by a histone modification in a cell type, from ChIP-seq
Resource: http://genome.ucsc.edu/ENCODE/downloads.html

Genes (2000):
1110038F14Rik, 1110059E24Rik, 1110065P20Rik, 1500015A07Rik, 1700001G11Rik, 1700034H15Rik, 1700034P13Rik, 1700065D16Rik, 1700088E04Rik, 1700105P06Rik, 1810010H24Rik, 1810014B01Rik, 1810034E14Rik, 1810055G02Rik, 2300009A05Rik, 2310011J03Rik, 2310034G01Rik, 2310057M21Rik, 2310061I04Rik, 2310068J16Rik, 2410002F23Rik, 2410006H16Rik, 2510009E07Rik, 2610020C07Rik, 2610206C17Rik,
2610507I01Rik, 2700099C18Rik, 2810408M09RIK, 2900009J06Rik, 3110021A11Rik, 3110040N11Rik, 4833418N02Rik, 4921531C22Rik, 4930413G21Rik, 4930429B21Rik, 4930453N24Rik, 4930465K10Rik, 4930483J18Rik, 4930503L19Rik, 4930563E22Rik, 4930577N17Rik, 4933421O10Rik, 5031439G07Rik, 5430402O13Rik, 5730455P16Rik, 9230114K14Rik, 9230116N13Rik, 9430015G10Rik, 9530052E02Rik, A230056P14Rik,
A630066F11Rik, A930005H10Rik, Aaas, Aacs, Aagab, Aasdh, Aasdhppt, Aatf, Abcc10, Abcc4, Abcf1, Abhd6, Abi2, Abraxas1, Acadm, Acads, Acer2, Aco1, Acot12, Acot2, Acot9, Acox1, Actn3, Actr2, Actr6,
Acvr1, Acyp2, Adam12, Adam17, Adamts5, Adamtsl3, Adck1, Adgre5, Adgrg6, Adpgk, Adprm, Adrm1, AF357399, Aff4, Agk, Agl, Agps, Agtrap, Ahcy, AI118078, AI316807, AI597479, AI837181, AI846148, Aimp1,
Ak3, Akap10, Akap11, Akap8, Akr7a5, Aldh18a1, Aldh3a2, Aldh4a1, Aldh5a1, Als2, Alyref, Amacr, Amigo2, Anapc16, Anapc2, Anapc5, Ankib1, Ankle2, Ankmy2, Ankra2, Ankrd11, Ankrd13c, Ankrd17, Ankrd26, Ankrd27,
Ankrd39, Ankrd42, Ap1ar, Ap1m1, Ap2b1, Ap3b1, Ap3m1, Ap3s2, Ap4b1, Ap4m1, Ap5b1, Apaf1, Apba1, Apbb3, Apc, Apeh, Apex1, Apip, Aplp2, Apmap, Apol7d, Appl1, Appl2, Arel1, Arf2,
Arfip2, Arfrp1, Arhgap12, Arhgef12, Arih1, Arih2, Ark2n, Arl1, Arl10, Arl4d, Arl5a, Arl6ip4, Arl6ip6, Armc1, Armc6, Armc7, Armc8, Arpc5, Arsj, Asah1, Asap1, Asap2, Ascc3, Asns, Asnsd1,
Aste1, Asxl2, Atf1, Atf6b, Atg10, Atg101, Atg14, Atg2b, Atg3, Atg5, Atl1, Atosa, Atp11a, Atp13a2, Atp2b1, Atp5f1c, Atp5mk, Atp6v1d, Atp6v1h, Atpsckmt, Atrip, Atrnl1, Atxn10, Atxn7l1, AU041133,
Aurka, Aven, Avpi1, B930059L03Rik, Banp, Bbs10, Bbs5, BC002163, BC003965, BC017158, BC018507, BC020402, BC023829, BC024978, BC026590, BC029722, BC030336, BC031181, BC048403, BC055324, BC056474, Bcap29, Bcl2l13, Bclaf1, Bend3,
Bin3, Blmh, Bloc1s6, Bmper, Bmpr2, Bms1, Bnc2, Bnip3, Bnip3l, Bod1, Bora, Bptf, Brca2, Brd4, Brms1, Brpf3, Bsdc1, Btaf1, Btbd10, Btbd7, Btbd8, Btf3, C130036L24Rik, C2cd2, C78339,
C87436, Cab39l, Cabin1, Cacybp, Cad, Cadm4, Camkmt, Camta2, Capn7, Capza1, Card19, Carf, Carinh, Carmil1, Carmil3, Cars2, Casc3, Casd1, Cask, Catsper2, Cbll1, Cbx8, Cc2d1b, Ccdc12, Ccdc122,
Ccdc124, Ccdc127, Ccdc134, Ccdc137, Ccdc157, Ccdc18, Ccdc59, Ccdc62, Ccdc77, Ccnh, Ccnt2, Ccnyl1, Ccpg1, Ccser2, Ccz1, Cd164, Cd2ap, Cd47, Cdadc1, Cdan1, Cdc123, Cdc14a, Cdc14b, Cdc42se2, Cdc45,
Cdc73, Cdca7l, Cdh24, Cdip1, Cdk11b, Cdk5rap1, Cdkl3, Cdr2, Cebpzos, Cenatac, Cenpc1, Cenpn, Cenpt, Cep170b, Cep20, Cep295, Cep44, Cep68, Cep76, Cep78, Cep83os, Cep95, Cept1, Cfap184, Cfap298,
Cfap300, Cfap410, Cfap68, Cfap69, Cfl2, Cgrrf1, Chac2, Chchd1, Chchd5, Chek1, Chek2, Chid1, Chka, Chmp1a, Chmp2b, Chn2, Chrac1, Chtf8, Churc1, Ciao2b, Cip2a, Cited2, Ckap2, Clcf1, Clcn3,
Clcn7, Clec16a, Clip1, Clk2, Clns1a, Clock, Clptm1l, Clpx, Cltc, Clybl, Cmc1, Cnbd2, Cndp2, Cnot2, Cnot4, Cnot6l, Cnot8, Cnot9, Cnr1, Cntrl, Coa4, Coa7, Cobll1, Cog1, Cog5,
Cog7, Cog8, Col4a1, Col4a2, Commd2, Commd3, Commd6, Copb2, Cops2, Cops5, Cops7b, Cops8, Coq2, Coq3, Cox11, Cox18, Cox20, Cox4i1, Cox7a2, Coxfa4, Cpe, Cplane1, Cpsf3, Cpsf4, Cpsf7,
Cptp, Crat, Crebbp, Crkl, Crlf2, Crlf3, Crocc, Crot, Crtap, Cry2, Csgalnact1, Csgalnact2, Csk, Csrp2, Cstb, Cstf2, Ctdnep1, Scp2, Ctdspl2, Ctnna1, Ctsl, Ctu2, Cul2, Cxcl1, Cyb561d1,
Cyb561d2, Cyp20a1, Dag1, Dars1, Dazap2, Dbnl, Dcaf11, Dcaf17, Dcaf5, Dclk1, Dctn3, Dctn4, Dctn5, Dcun1d1, Dcun1d3, Dcun1d5, Ddhd2, Ddi2, Ddost, Ddx1, Ddx20, Ddx21, Ddx28, Ddx31, Ddx3x,
Ddx46, Ddx50, Ddx59, Decr1, Decr2, Dedd, Dennd1b, Dennd2a, Depdc1b, Depdc7, Desi1, Dffb, Dgka, Dguok, Dhrs7, Dhx15, Dhx30, Dhx36, Dhx38, Diablo, Dicer1, Dip2a, Dipk1a, Dis3, Dis3l2,
Dll1, Dmxl1, Dmxl2, Dna2, Dnaaf10, Dnaaf5, Dnaaf8, Dnai4, Dnajb11, Dnajc19, Dnajc27, Dnajc28, Dnajc30, Dnajc5, Dnajc9, Dnmbp, Dnttip1, Dock5, Dock7, Dock8, Donson, Dop1b, Dpy19l1, Dpy19l4, Dram2,
Dst, Dtwd1, Dtwd2, Dus2, Dus4l, Dusp2, Dusp22, Dusp3, Dvl2, Dync1li1, Dync2i1, Dynll1, Dynlrb1, Dyrk3, Dzip1l, Dzip3, E130304I02Rik, E2f7, Eaf1, Eapp, Ebag9, Ebpl, Ecd, Echdc3, Eci1,
Ecsit, Edf1, Eea1, Efcab14, Efcab7, Efemp2, Efhd2, Efnb2, Eftud2, Egln1, Eif1, Eif1a, Eif2b4, Eif3a, Eif3l, Eif4a3, Eif4e3, Eif4g3, Elac1, Elmod3, Elob, Eloc, Elovl4, Elp1, Elp5,
Elp6, Emsy, Enpp1, Entr1, Eny2, Epb41l5, Ephb2, Eprs1, Eps15, Eps15l1, Erap1, Erbb3, Erbin, Erc1, Ercc6l2, Erh, Eri2, Eri3, Erp44, Esf1, Etf1, Etnk1, Ets1, Etv6, Eva1c,
Ewsr1, Exo1, Exo5, Exoc2, Exoc3, Exoc8, Exosc10, Exosc3, Exosc4, Exosc7, Ext2, Extl2, Eya4, Ezh2, Ezr, F730043M19Rik, Faap20, Fabp5, Fads2, Fahd1, Fam114a1, Fam114a2, Fam120a, Fam131b, Fam13b,
Fam149b, Fam168a, Fam168b, Fam171b, Fam193a, Fam20c, Fam229b, Fam3c, Fam43a, Fam53a, Fam98a, Fanci, Far1, Fastkd3, Fau, Fbxl12, Fbxl12os, Fbxl20, Fbxl4, Fbxl5, Fbxl9, Fbxo17, Fbxo25, Fbxo32, Fbxo42,
Fbxo45, Fbxw17, Fbxw2, Fbxw4, Fdxacb1, Fem1b, Fen1, Fermt2, Fgd6, Fibin, Ficd, Fkbp8, Fkrp, Fktn, Fmc1, Fmnl1, Fnip2, Focad, Foxd2, Foxf2, Foxj2, Foxred1, Fra10ac1, Frmd8, Frmpd1,
Frs2, Fsd1l, Fstl1, Ftsj3, Fubp1, Fubp3, Fyttd1, G2e3, Gaa, Gadd45gip1, Galns, Galnt11, Gas5, Gata4, Gba2, Gcc2, Gchfr, Gcnt4, Gdap2, Gdi2, Gdnf, Gemin2, Gen1, Ggcx, Ghr,
Gins1, Gk5, Gkap1, Glod4, Glyr1, Gm10033, Gm10052, Cycs, Gm10549, Gm10785, Gm10941, Gm14379, Gm16023, Gm16845, Gm16861, Gm20257, Gm2093, Gm4532, Gm4890, Gm5113, Gm5129, Gm5643, Gm9776, Gmds, Gmeb2,
Gmnn, Gmppb, Gnai3, Gnao1, Gnaq, Gnb1, Gng5, Gnl1, Gnptab, Golga1, Golm2, Golt1b, Gopc, Got1, Gpam, Gpat3, Gpatch11, Gpatch3, Gphn, Gphr, Gpr146, Gpr180, Gprc5b, Gps1, Gps2,
Gpsm2, Grb2, Grik5, Grpel2, Gsap, Gskip, Gstcd, Gsto1, Gt(ROSA)26Sor, Gtf2a1, Gtf2b, Gtf2e1, Gtf2f2, Gtf2h1, Gtf2h3, Gtf2h5, Gtf3c2, Gtf3c4, Gtf3c6, Guf1, Guk1, Gzf1, H1f0, H2-D1, H2-L,
Hacd3, Hadh, Hadhb, Hagh, Harbi1, Haus3, Hdhd2, Hdhd5, Hdlbp, Heatr5b, Hectd1, Hectd2, Hells, Helq, Hemk1, Herc1, Hexa, Hexd, Hhipl1, Hint3, Hivep2, Hmgn1, Hmgxb3, Hnrnpa0, Hnrnpa1,
Hnrnpa2b1, Hnrnph3, Hnrnpr, Homez, Hook3, Hsbp1, Hsdl2, Hsp90aa1, Hsp90b1, Hspa4l, Hspb6, Hspbap1, Hspe1, Htatsf1, Htr1b, Htra1, Htt, Hunk, Hycc2, Hyls1, Iah1, Idh3b, Idh3g, Ift140, Ift20,
Ift54, Ift81, Ighmbp2, Igsf3, Ik, Ikbkb, Il6ra, Ilf3, Impdh1, Incenp, Inpp5k, Ints10, Iqcc, Iqck, Iqgap1, Irak4, Ireb2, Irf2bp2, Isg20l2, Isl1, Isy1, Itfg1, Itfg2, Itgb1bp1, Itpk1,
Ivd, Ivns1abp, Jagn1, Jpt2, Jpx, Kansl1, Kansl2, Kat14, Kat6b, Kat8, Katnal1, Katnip, Kbtbd3, Kcnab2, Elk3, Kcnmb4, Kcnn4, Kctd2, Kdm4b, Kdm8, Kif11, Kif18a, Kif1b, Kif24, Kif3a,
Kifc1, Kiss1r, Sco1, Kiz, Klc1, Klf11, Klhdc1, Klhl12, Klhl17, Klhl18, Klhl2, Klhl22, Kmt2c, Kpna3, Kpna6, Krabd3, Kras, Krcc1, Krit1, Ksr1, Lacc1, Larp6, Larp7, Lats1, Lclat1,
Ldah, Lekr1, Leo1, Leprot, Leprotl1, Letm2, Letmd1, Lfng, Limk1, Lin7c, Tgs1, Lmbrd1, Lnpep, Lpar1, Lpin2, Lrif1, Lrp12, Lrrc1, Lrrc41, Lrrc42, Lrrc51, Lrrc8b, Lrrk1, Lsm1, Lsm14a,
Lsm3, Lta4h, Ltv1, Lyar, Lypla1, Lyset, Lysmd3, Lzic, Lztfl1, M6pr, Mad1l1, Mad2l1, Maf, Malt1, Manea, Map1s, Map2k3, Map2k3os, Map3k7, Map4k3, Mapkbp1, Marchf3, Marchf6, Marchf7, Marchf8,
Marf1, Masp1, Mast2, Mastl, Mboat1, Mboat2, Lpcat4, Mcm3ap, Mcm7, Mcrip1, Mcur1, Mdm4, Me2, Me3, Meaf6, Mecr, Med13, Med14, Med17, Med21, Med23, Med25, Med26, Med28, Met, Metap1d,
Mettl14, Mettl16, Mettl18, Mettl25b, Mettl4, Mettl6, Mfap3, Mfap3l, Mfn2, Mfsd12, Mgat3, Mif, Mims1, Mindy1, Mipol1, Mir1893, Mir1907, MIR193, Mir1932, Mir1956, Mir219a-1, Mir21a, Mir3081, Mir34b, Mir5132,
Mir707, Mir762, Mis12, Mis18a, Mis18bp1, Mix23, Mkks, Mlec, Mllt1, Mmaa, Mmp11, Mmp28, Moap1, Mob2, Mob3c, Mocs3, Mpc1, Mpdu1, Mphosph10, Mplkip, Mpzl1, Mras, Mre11a, Mrm3, Mroh8,
Mrpl11, Mrpl13, Mrpl15, Mrpl20, Mrpl21, Mrpl33, Mrpl35, Mrpl36, Mrpl37, Mrpl4, Mrpl46, Mrpl49, Mrpl52, Mrpl53, Mrpl55, Mrps10, Mrps11, Mrps12, Mrps16, Mrps17, Mrps18b, Mrps7, Mrtfa, Msh6, Msi2,
Msn, Msrb3, Msto1, Mta2, Mtbp, Mterf4, Mthfr, Mthfsd, Mtmr10, Mtmr12, Mtmr4, Mtrr, Mxd1, Mybl1, Mycbp, Myd88, Myo10, Myo19, Myo1d, Myo6, Mzf1, Mzt1, Nae1, Nagk, Nampt,
Nars1, Naxd, Ncapd3, Ncdn, Nck1, Nckap1, Nckipsd, Ncstn, Nde1, Ndel1, Ndor1, Ndufa10, Ndufa11, Ndufa12, Ndufa6, Ndufaf2, Ndufaf3, Ndufaf4, Ndufaf5, Ndufaf8, Ndufb2, Ndufb5, Ndufs3, Ndufs5, Ndufv2,
Nedd8, Nek4, Nek7, Nelfa, Neo1, Nfe2l1, Nfs1, Nfx1, Nhej1, Nhp2, Nid2, Nip7, Nipa2, Nit2, Nkiras1, Nme2, Nme4, Nmral1, Nmt1, Nnt, Noa1, Nol10, Nol4, Nol8, Nop14,
Nop2, Nop56, Notch2, Nphp3, Npnt, Npr2, Nprl3, Nrbp1, Nrep, Nrip1, Nrp2, Nsl1, Nsmce2, Nsun2, Nsun6, Nt5e, Nubp1, Nubpl, Nucleolin, Nudcd1, Nudt5, Nudt9, Nup107, Nup133, Nup155,
Nup37, Nup42, Nup58, Nup93, Nup98, Lnpk, Nusap1, Nxpe3, Nxt1, Ociad1, Odf2l, Ogfod3, Ogfrl1, Oma1, Opn3, Optn, Orc6, Ormdl1, Osbpl8, Oser1, Osgep, Osgin2, Ost4, Ostf1, Otud1, Otud4,
Otulin, Oxld1, Oxsm, Oxsr1, P2rx4, P2ry2, Pabir1, Pabpn1, Pacs2, Pak1ip1, Pakap, Palb2, Pals2, Pan3, Parn, Parp1, Parp6, Parpbp, Particl, Parvb, Patl1, Paxbp1, Pbx2, Pcgf1, Pcgf2,
Pcmtd1, Pcnp, Pcnt, Pcyox1, Pcyt1a, Pdap1, Pdcd2, Pdcl3, Pde6d, Pde7a, Pdf, Pdia3, Pdss1, Pear1, Pelo, Pex11a, Pex12, Pex13, Pex2, Pex39, Pfdn6, Pgap2, Pigf, Pgs1, Phaf1,
Phf2, Phldb2, Phospho1, Phtf1os, Picalm, Pigb, Pigbos1, Pigg, Pigw, Pink1, Pinx1, Pisd-ps1, Pisd-ps2, Pisd-ps3, Pitx2, Pkn2, Pkp1, Pkp2, Pla2g12a, Plekha3, Plekhf2, Plekhh2, Plgrkt, Plod1, Plod2,
Plxnb1, Pmm2, Pmpca, Pms1, Pnkp, Pnn, Pnpla8, Pofut2, Pold2, Pold3, Pole3, Poln, Polr1a, Polr2f, Polr2i, Polr2j, Polr3b, Polr3d, Polr3f, Pomk, Pomp, Pomt2, Pop1, Pop5, Pop7,
Popdc1, Ppa1, Ppdpf, Ppfia3, Ppib, Ppig, Ppil2, Ppip5k2, Ppm1g, Ppm1l, Ppme1, Ppp1r12a, Ppp1r12c, Ppp1r13b, Ppp1r16a, Ppp2r1b, Ppp2r5a, Ppp4r1, Ppp6c, Ppwd1, Pqbp1, Prcc, Prdm2, Prdm4, Prdx1,
Prdx2, Prdx6, Prelid3a, Prelid3b, Prep, Prickle1, Prkaa2, Prkacb, Prkar1a, Prkci, Prkdc, Prkg2, Prmt7, Proser2, Prpf3, Prpf31, Prps1l3, Prpsap1, Prpsap2, Prr14, Prr3, Prss23, Psen1, Psip1, Psma2,
Psma5, Psma7, Psmb1, Psmb2, Psmb5, Psmb7, Psmc3ip, Psmd2, Psmd4, Psmd5, Psmg1, Psph, Pstk, Ptar1, Ptcd1, Ptcd2, Ptges3, Ptgr3, Ptgs2os, Ptk2, Ptk7, Ptpdc1, Ptpn1, Ptpn13, Lars1,
Ptrh2, Ptrhd1, Pts, Pttg1, Pttg1ip, Puf60, Pus7l, Pxk, Pycr2, Pym1, Pyroxd1, Qki, Qng1, Qser1, Qtrt2, R3hdm1, R3hdm4, Rab11fip2, Rab30, Rab3gap2, Rab40c, Rab43, Rab5if, Rab6b, Rabgef1,
Rabif, Rabl3, Racgap1, Rad1, Rad17, Rad23b, Rad54b, Rala, Ramac, Ranbp2, Rap1gds1, Rassf5, Rb1cc1, Rbak, Rbbp6, Rbbp9, Rbl1, Rbl2, Rbm18, Rbm19, Rbm33, Rbm34, Rbm39, Rbm5, Rbm6,
Rcbtb1, Rcc2, Rcl1, Recql4, Recql5, Rel, Reps1, Rere, Retreg1, Retreg2, Rev1, Rexo4, Rexo5, Rfng, Rfx3, Rgp1, Rgs19, Rhbdd1, Rhod, Rhou, Rida, Rint1, Riok2, Riok3, Rmi1,
Rnf11, Rnf111, Rnf13, Rnf135, Rnf157, Rnf166, Rnf185, Rnf24, Rnf4, Rnf6, Rnft1, Rnh1, Rnmt, Ro60, Rock1, Romo1, Ropn1l, Rpap2, Rpf2, Rpl23, Rpl27a, Rpl3, Rpl7a, Rplp1, Rpp21,
Rpp30, Rpp38, Rprd1b, Rps10, Rps13, Rps19bp1, Rps27l, Rps3a1, Rps6, Rpusd4, Rragc, Rrm2b, Rsf1, Rsl1d1, Rsph3a, Rtf1, Rtn3, Rwdd1, Rwdd2a, Rwdd3, Rxylt1, S1pr1, Sacm1l, Sae1, Sap30bp,
Sap30l, Sar1a, Sart3, Sash1, Sass6, Saysd1, Sbk1, Scaf11, Scaf8, Scamp1, Scarb2, Scarna17, Scarna2, Scmh1, Sdcbp, Sdf2, Sdha, Sdhb, Sdhd, Sec11a, Sec22b, Sec23b, Sec24d, Sec31a, Sec61a1,
Sec61a2, Secisbp2, Secisbp2l, Selenok, Sema4b, Sema6d, Senp2, Sepsecs, Septin7, Serac1, Serf1, Serinc3, Sertad3, Sestd1, Setd2, Setd7, Setdb2, Sf3b5, Sft2d2, Sgcb, Sgsh, Sh3bgrl2, Sh3bp5l, Sh3rf1, Shpk,
Siah1a, Siah1b, Sike1, Sim2, Sipa1l1, Sir2l1, Sirt1, Skap2, Skp2, Slbp, Slc12a2, Slc16a1, Slc16a6, Slc18a1, Slc18b1, Rfc1, Slc25a15, Slc25a17, Slc25a26, Slc25a28, Slc25a32, Slc25a33, Slc25a36, Slc26a11, Slc26a6,
Slc2a1, Slc30a7, Slc31a2, Slc35a1, Slc35a3, Slc35a4, Slc35a5, Slc35b1, Slc35f5, Slc36a4, Slc38a2, Slc39a7, Slc41a3, Slc4a1ap, Slc68a2, Slc7a6os, Slc9a2, Slf2, Sltm, Slx4ip, Smad4, Smarca4, Smarcb1, Smarcc1, Smarcd1,
Smc6, Smg1, Smg6, Smg7, Smg9, Smim13, Smim14, Smim15, Smndc1, Smyd2, Snapc3, Snhg20, Snhg6, Snip1, Snora24, Snora64, Snora78, Snord33, Snord45c, Snord55, Snrnp200, Snrnp40, Snrpc, Snrpe, Snrpf,
Snupn, Snx13, Snx14, Snx4, Snx5, Snx7, Snx8, Soat1, Acat2, Sobp, Socs1, Socs4, Socs6, Spag7, Spast, Spata33, Spats2l, Spcs1, Spdyaos, Sppl2b, Sppl3, Spryd3, Sptlc1, Spty2d1, Sqstm1,
Sra1, Srek1ip1, Srgap3, Srp19, Srp68, Srp72, Srsf11, Srsf2, Srsf6, Srsf9, Ss18l1, Ssbp4, Ssna1, Ssr4, Ssrp1, St13, St3gal1, St3gal3, St3gal4, St3gal5, St7l, Stam2, Stamos, Stard6, Stard7,
Stat3, Steap1, Stk16, Stk24, Stk32c, Stk35os1, Stom, Stoml1, Stradb, Strip2, Strn, Stx12, Stx17, Stx18, Stx4a, Stx6, Stx8, Stxbp4, Sub1, Sumo1, Supt4a, Supt5, Supt6, Supv3l1, Surf1,
Surf2, Susd6, Suv39h2, Syf2, Sync, Synrg, Tab2, Tada2a, Taf10, Taf2, Tanc2, Tapbpl, Tasp1, Tatdn3, Tbc1d1, Tbc1d20, Tbc1d22a, Tbc1d7, Tbcd, Tbce, Tbcel, Tbl1xr1, Tbp, Tbx3, Tcf25,
Tcf4, Tdp1, Tead1, Tecpr1, Tecpr2, Tefm, Terf2ip, Tfam, Tfcp2, Tfg, Tfip11, Tfpt, Tgfbrap1, Tgoln2, Thap6, Thap7, Thoc1, Thoc5, Thoc7, Thrap3, Thumpd1, Tigar, Timm22, Timmdc1, Tlcd3a,
Tlr4, Tm2d3, Tm9sf3, Tmcc1, Tmco1, Tmed9, Tmem106b, Tmem11, Tmem127, Tmem128, Tmem135, Tmem151a, Tmem161a, Tmem161b, Tmem170b, Tmem18, Tmem184b, Tmem186, Tmem203, Tmem208, Tmem214, Tmem237, Tmem260, Tmem39b, Tmem50b,
Tmem59, Tmem63b, Tmem65, Tmem68, Tmem86a, Tmem98, Tmem9b, Tmf1, Tmpo, Tmx1, Tmx3, Tmx4, Tnfsf9, Tnip2, Tnks2, Tnpo3, Topbp1, Tor3a, Tpd52, Tpd52l2, Tpm2, Tprg1l, Tpt1, Traf5, Traip,
Trap1, Trappc2l, Trappc5, Trim11, Trim26, Trim3, Trim44, Trim59, Trip12, Trit1, Trmo, Trmt10c, Trmt11, Trmt5, Trmt6, Trmu, Troap, Trp53inp1, Trrap, Tsc22d1, Tsen54, Tsg101, Tsn, Tsnax, Tspan33,
Tspo, Ttk, Ttc14, Ttc28, Ttc3, Ttc33, Ttc9, Ttll13, Ttll5, Ttll7, Tuba1c, Tubb2a, Tubb6, Tubd1, Tube1, Tulp4, Tusc2, Tut1, Tut7, Twf2, Txndc11, Tyw3, Tyw5, Uap1, Uba6,
Ubap2, Ube2d-ps, Ube2j1, Ube2k, Ube2z, Ube3d, Ubfd1, Ublcp1, Ubn1, Ubr4, Ubxn2a, Ubxn8, Uchl5, Uckl1, Ufsp1, Ugcg, Uggt2, Ulk2, Unc5c, Uqcc1, Uqcc6, Uqcr11, Uqcrc2, Usf1, Usf2,
Uso1, Usp10, Usp13, Usp25, Usp27x, Usp32, Usp34, Usp4, Usp42, Usp43, Usp46, Usp47, Usp8, Utp11, Utp15, Utp18, Utp4, Uvssa, Vamp1, Vamp2, Vamp4, Vapa, Vav3, Vdac2, Vdac3,
Vegfb, Vegfc, Vgll3, Vma21, Vmac, Vps13b, Vps16, Vps25, Vps26b, Vps35, Vps37a, Vps37c, Vps41, Vps54, Vsig10, Vwa8, Wac, Washc2, Washc4, Washc5, Wdfy3, Wdr11, Wdr20, Wdr3, Wdr41,
Wdr5, Wdr55, Wdr70, Wdr73, Wdr74, Wdr75, Wdr83, Wdr93, Wnt10a, Wsb2, Wtip, Wwc2, Wwp1, Wwp2, Wwtr1, Xpa, Xpo4, Xpo5, Xpo6, Xpo7, Xrn1, Xrn2, Yaf2, Yeats2, Yif1b,
Ykt6, Ypel3, Yrdc, Ythdc1, Zbed3, Zbed6, Zbtb11os1, Zbtb2, Zbtb24, Zbtb26, Zbtb40, Zbtb41, Zbtb45, Zbtb48, Zbtb49, Zbtb7a, Zbtb7c, Zc3h13, Zc3h3, Zc3h6, Zc3h8, Zcchc17, Zdhhc1, Zdhhc12, Zdhhc16,
Zdhhc20, Zdhhc3, Zdhhc5, Zdhhc6, Zdhhc8, Zeb1os1, Zfand2b, Zfand3, Zfand4, Zfas1, Zfp1, Zfp1006, Zfp142, Zfp174, Zfp184, Zfp2, Zfp235, Zfp266, Zfp317, Zfp319, Zfp341, Zfp358, Zfp382, Zfp407, Zfp438,
Zfp445, Zfp457, Zfp458, Zfp513, Zfp524, Zfp551, Zfp606, Zfp607a, Zfp609, Zfp619, Zfp647, Zfp655, Zfp658, Zfp664, Zfp689, Zfp69, Zfp706, Zfp715, Zfp738, Zfp770, Zfp777, Zfp780b, Zfp784, Zfp786, Zfp800,
Zfp81, Zfp830, Zfp850, Zfp866, Zfp869, Zfp953, Zfp954, Zfp963, Zfyve16, Zgrf1, Zhx1, Zhx3, Zim1, Zkscan8, Zmat3, Zmym1, Zmym4, Znfx1, Znhit3, Zscan29, Zswim6, Zup1, Zzz3
